Charcot-Marie-Tooth disease, axonal type 2W
Rattus norvegicus, Alliance of Genome Resources disease annotations

A Charcot-Marie-Tooth disease type 2 that has material basis in heterozygous mutation in the HARS gene on chromosome 5q31.

Identifier: DOID:0110162
Synonyms: AUTOSOMAL DOMINANT CHARCOT-MARIE-TOOTH DISEASE TYPE 2W; CHARCOT-MARIE-TOOTH DISEASE, AXONAL, AUTOSOMAL DOMINANT, TYPE 2W; Charcot-Marie-Tooth disease type 2W; Charcot-Marie-Tooth neuropathy, type 2W; CMT2W
Parent terms: is a Charcot-Marie-Tooth disease type 2; is a autosomal dominant disease
Evidence codes: IEA electronic annotation

Associated genes (3):
- Hars1 (histidyl-tRNA synthetase 1): implicated via orthology, IEA based on HARS1 (Hsa), HTS1 (Sce)
- Hars2 (histidyl-tRNA synthetase 2, mitochondrial): implicated via orthology, IEA based on HTS1 (Sce)
- Zmat2 (zinc finger, matrin type 2): implicated via orthology, IEA based on HTS1 (Sce)
